InterPro Predicted Protein Domain Annotations
Organism: Homo sapiens
Source: Harmonizome
Protein domains predicted for gene products based on sequence similarity to known domain signatures

Teneurin intracellular, N-terminal: TENM1, TENM3, TENM4
Extracellular sulfatase, C-terminal: SULF1, SULF2
Proteinase inhibitor I27, calpastatin: CAST
DDT domain: BAZ1A, BAZ2A, BAZ2B, BPTF
Testis-expressed sequence 12 protein: TEX12
Cation channel sperm-associated protein subunit delta: CATSPERE, CATSPERD
Folylpolyglutamate synthase, eukaryota: FPGS
Betaine-homocysteine S-methyltransferase, BHMT: BHMT, BHMT2
Tyrosine/threonine-protein kinase, Cdc2 inhibitor: PKMYT1
Transcription elongation factor Spt6, YqgF domain: SUPT6H
DNA mismatch repair protein MutS, clamp: MSH2, MSH3, MSH4, MSH5, MSH6
NADH:ubiquinone oxidoreductase, 51kDa subunit, conserved site: NDUFV1
Phosphoribosylglycinamide synthetase: GART
Nuclear cap-binding protein subunit 2: NCBP2
CCR4-NOT complex, subunit 3/ 5: CNOT3
Protein RED, C-terminal: IK
Dopamine D1 receptor: DRD1
Cysteine-rich repeat: GRN
NAD(P) transhydrogenase, mitochondrial: NNT
Developmental pluripotency-associated protein 2/4, C-terminal domain: DPPA2, DPPA4
Collagen IV, non-collagenous: COL4A1, COL4A2, COL4A3, COL4A4, COL4A5, COL4A6
Plasminogen-related: PLGLB2
Fanconi anemia group I protein: FANCI
Gamma-aminobutyric-acid A receptor epsilon subunit: GABRE
Mediator complex, subunit Med21: MED21
Dihydrolipoyllysine-residue acetyltransferase component of pyruvate dehydrogenase complex: DLAT
Gamma-sarcoglycan: SGCG
Pyridine nucleotide-disulphide oxidoreductase, class-II: AIFM2, AIFM3, ETFDH
Methylmalonyl-CoA mutase, alpha/beta chain, catalytic: MMUT
Anion-transporting ATPase-like domain: GET3, NUBP1
